# cervical cancer (part 3 of 3)

Organism: Rattus norvegicus
Source: Rat Genome Database disease ontology annotations
Evidence codes: ISO sequence orthology

A female reproductive organ cancer that is located in the cervix.

Further genes annotated to more specific terms (27):
Adar Bak1 Bax Ccl22 Ccnd3 Ccr4 Efemp2 Fgf7 Fos Fosl1 Foxp3 H19 Mgmt Mir31 Pdpn Pik3ca Sparc Spink1 Stk11 Tff1 Tfrc Timp2 Tk1 Tmbim6 Tnfrsf4
Tnfsf4 Tsg101

Identifier: DOID:4362
Synonyms: cancer of cervix; cancer of the cervix; cancer of the uterine cervix; cervix cancer; cervix cancers; cervix uteri cancer
Parent terms: is a uterine cancer; is a Uterine Cervical Neoplasms
Child terms with annotated genes: cervix carcinoma (45)
